Organism: Homo sapiens
Source: Harmonizome dataset InterPro Predicted Protein Domain Annotations
Set type: protein domain
Association: protein-protein domain associations by sequence similarity to domain signatures
Measurement: association by computational motif search

Genes (7):
- VEGFC (vascular endothelial growth factor C)
- PGF (placental growth factor)
- PDGFA (platelet derived growth factor subunit A)
- VEGFB (vascular endothelial growth factor B)
- VEGFA (vascular endothelial growth factor A)
- PDGFB (platelet derived growth factor subunit B)
- VEGFD (vascular endothelial growth factor D)

Gene list: Platelet-derived growth factor, conserved site
Link: https://www.ebi.ac.uk/interpro/entry/IPR023581
